Organism: Drosophila melanogaster
Source: Gene Ontology annotations
Aspect: molecular function
Evidence codes: IEA electronic annotation; ISS sequence or structural similarity

Genes annotated directly (5):
- Mtpbeta (Mitochondrial trifunctional protein beta subunit): enables, ISS (has input 3-oxoacyl-CoA(4-); has output acetyl-CoA(4-); has output 3-substituted propionyl-CoA(4-)); ISS (has output (3E,5Z)-dienoyl-CoA(4-)); ISS (has output cis-3-enoyl-CoA(4-))
- Acat1: enables, ISS (part of fatty acid beta-oxidation; has input 3-oxoacyl-CoA(4-); has output acetyl-CoA(4-); has output 3-substituted propionyl-CoA(4-))
- yip2 (yippee interacting protein 2): enables, ISS
- CG17597 (uncharacterized protein): enables, ISS
- ScpX (Sterol carrier protein X-related thiolase): enables, IEA; ISS

Further genes annotated to more specific terms (1):
- Acat2

GO term: acetyl-CoA C-acyltransferase activity
Catalysis of the reaction: acyl-CoA + acetyl-CoA = CoA + 3-oxoacyl-CoA.
Identifier: GO:0003988
Synonyms: 2-keto-acyl thiolase activity; 3-ketoacyl coenzyme A thiolase activity; 3-ketoacyl-CoA thiolase activity; 3-ketothiolase activity; acetoacetyl-CoA beta-ketothiolase activity; acetyl-CoA acyltransferase activity
Parent terms: is a acyltransferase activity, transferring groups other than amino-acyl groups
Child terms with annotated genes: acetyl-CoA C-acetyltransferase activity (4)
